# autoimmune lymphoproliferative syndrome type 3

Organism: Rattus norvegicus
Source: Rat Genome Database disease ontology annotations
Evidence codes: ISO sequence orthology

An autoimmune lymphoproliferative syndrome that has material basis in homozygous mutation in the PRKCD gene on chromosome 3p21.

Genes annotated directly (1):
- Prkcd (protein kinase C, delta): ISO from OMIM; ISO from ClinVar PMID:11976687

Identifier: DOID:0110119
Synonyms: ALPS3; autoimmune lymphoproliferative syndrome type III; AUTOIMMUNE LYMPHOPROLIFERATIVE SYNDROME, TYPE III CAUSED BY MUTATION IN PRKCD; PRKCD-RELATED CONDITION
Parent terms: is a autosomal recessive disease; is a common variable immunodeficiency; is a autoimmune lymphoproliferative syndrome
